EHF (ETS homologous factor)
Homo sapiens, TFLink, small-scale evidence

Targets (2):
- DCDC2 (doublecortin domain containing 2): inferred by curator [TRRUST]; PMID 22733135, 29087512
- SPRR1B (small proline rich protein 1B): chromatin immunoprecipitation assay, inferred by curator [GTRD, TRRUST]; PMID 12682075, 29087512, 27924024
